GO term: Nebenkern assembly
Species: Drosophila melanogaster
Database: Gene Ontology annotations
Description: Fusion of mitochondria during insect spermatid differentiation to form two masses, which wrap around each other to form a densely packed sphere called the Nebenkern.
Identifier: GO:0007287
Parent terms: is a developmental process involved in reproduction; is a organelle assembly; part of spermatid development
Aspect: biological process
Evidence codes: IDA direct assay; IMP mutant phenotype

Genes annotated directly (3):
- fzo (fuzzy onions): involved in, IMP PMID:9230308
- knon (knotted onions): involved in, IDA PMID:28335714
- milt (milton): involved in, IMP PMID:18690063
